mepivacaine pharmacodynamics pathway
Homo sapiens, Rat Genome Database Pathway Ontology annotations

The pathway of mepivacaine-target interaction and of the biochemical or physiological responses to drug. It acts mainly as a blocker of voltage-gated sodium channels. Genetic variations can cause differences in the response of the organism to the drug.

Identifier: PW:0001947
Parent terms: is a mepivacaine drug pathway
Evidence codes: EXP inferred from experiment

Genes annotated directly: EXP from SMPDB (30):
ADRA1A, ATP1A1, ATP1A2, ATP1A3, ATP1A4, ATP1B1, ATP1B2, ATP1B3, ATP1B4, CACNA1A, CACNA2D2, CACNB1, CHRNA4, CHRNB2, DRD1, FXYD2, GRIN1, GRIN2A, GRIN3A, HTR1A, KCND2, KCNIP2, OPRM1, PCSK2, POMC,
SCN10A, SCN1B, SLC6A2, SLC6A3, SLC6A4
